MP:0006396 decreased long bone epiphyseal plate size
Mus musculus, Enrichr library MGI Mammalian Phenotype 2017

Set type: genes associated with a phenotype

Genes (28):
- Ptpn2 (protein tyrosine phosphatase, non-receptor type 2)
- Ggt1 (gamma-glutamyltransferase 1)
- Thrb (thyroid hormone receptor beta)
- Slc37a4 (solute carrier family 37 (glucose-6-phosphate transporter), member 4)
- Igf1 (insulin-like growth factor 1)
- Fgfr3 (fibroblast growth factor receptor 3)
- Esr1 (estrogen receptor 1 (alpha))
- Fgf23 (fibroblast growth factor 23)
- Nppc (natriuretic peptide type C)
- Mir140 (microRNA 140)
- Fgfrl1 (fibroblast growth factor receptor-like 1)
- Asah1 (N-acylsphingosine amidohydrolase 1)
- Alpl (alkaline phosphatase, liver/bone/kidney)
- Pthlh (parathyroid hormone-like peptide)
- Tle4 (transducin-like enhancer of split 4)
- Spred2 (sprouty-related EVH1 domain containing 2)
- Csgalnact1 (chondroitin sulfate N-acetylgalactosaminyltransferase 1)
- Ihh (Indian hedgehog)
- Glg1 (golgi apparatus protein 1)
- CTSV
- Papss2 (3'-phosphoadenosine 5'-phosphosulfate synthase 2)
- Mex3c (mex3 RNA binding family member C)
- Flnb (filamin, beta)
- Irs1 (insulin receptor substrate 1)
- Zfp521 (zinc finger protein 521)
- Clec2d (C-type lectin domain family 2, member d)
- Atf2 (activating transcription factor 2)
- Tnnt3 (troponin T3, skeletal, fast)
